Relations of Homo sapiens TGM7 in curated interaction databases, through Pathway Commons

TGM7 interacts with ADD3 (BioGRID) [PMID 33961781]; ARID5A (IntAct/BioGRID) [PMID 32296183]; CDSN (BioGRID) [PMID 32296183]; EIF4G3 (BioGRID) [PMID 33961781]; FRS3 (IntAct/BioGRID) [PMID 32296183]; GEM (IntAct/BioGRID) [PMID 32296183]; HGS (BioGRID) [PMID 33961781]; HNRNPF (IntAct/BioGRID) [PMID 32296183]; HOXA1 (IntAct/BioGRID) [PMID 32296183]; KCTD1 (IntAct/BioGRID) [PMID 32296183]; KRT39 (IntAct/BioGRID) [PMID 32296183]; LAMTOR3 (IntAct/BioGRID) [PMID 32296183]; LNX1 (IntAct/BioGRID) [PMID 32296183]; NFYC (BioGRID) [PMID 33961781]; PPCDC (IntAct) [PMID 32296183]; PRKAB2 (IntAct/BioGRID) [PMID 32296183]; QARS1 (IntAct/BioGRID) [PMID 32296183]; QRICH1 (BioGRID) [PMID 33961781]; RFX1 (BioGRID) [PMID 33961781]; SATB1 (BioGRID) [PMID 33961781]; SAXO4 (IntAct/BioGRID) [PMID 32296183]; SCYL2 (BioGRID) [PMID 33961781]; SDS (IntAct/BioGRID) [PMID 32296183]; SEC23IP (BioGRID) [PMID 33961781]; SPATA18 (IntAct/BioGRID) [PMID 32296183].
TGM7 interacts with SPRY1 (IntAct/BioGRID) [PMID 32296183]; TNXB (IntAct/BioGRID) [PMID 32296183]; TRIM24 (BioGRID) [PMID 33961781]; TRIM33 (BioGRID) [PMID 33961781]; TSSK3 (IntAct/BioGRID) [PMID 32296183]; UNKL (IntAct/BioGRID) [PMID 32296183]; WNK3 (BioGRID) [PMID 33961781]; YPEL3 (BioGRID) [PMID 32296183].